# regulation of action potential

Organism: Homo sapiens
Source: Harmonizome dataset GO Biological Process Annotations
Set type: biological process
Association: gene-biological process associations from curated gene annotations
Measurement: association by literature curation

Any process that modulates the frequency, rate or extent of action potential creation, propagation or termination. This typically occurs via modulation of the activity or expression of voltage-gated ion channels. (Gene Ontology, GO_0098900)

Genes (30):
CNR1 RANGRF NOS1AP TAC1 DSG2 RNF207 KCNIP1 ANK3 SLC9A1 PKP2 JUP CTNNA3 PTPN3 IFNG ATP2A2 DSP CNR2 CHRNB2 SCN5A ANK2 DSC2 TACR1 CAMK2D NPS ADRA1A
CAV1 TNF GJA5 RYR2 CAV3

Link: http://amigo.geneontology.org/amigo/term/GO:0098900
